Organism: Homo sapiens
Source: MSigDB 2026.2.Hs, KEGG legacy pathways

Members (167):
ERN1 CALML5 ATP5MC3 APP NDUFB3 PPP3R1 CASP9 MAPK1 UQCRB COX6C COX4I1 LPL NDUFV3 ATP5MC2 COX6A1 PLCB1 CALML6 ATP5MC1 ADAM17 GAPDH UQCR10P1 NDUFB10 MT-CO3 COX5A CALM1
MT-ATP8 PLCB3 NOS1 SDHA NDUFAB1 NDUFB1 NAE1 COX7B UQCRQ ATP5MC1P5 CALM3 MAPK3 BID PLCB4 NDUFV1 GRIN2B NDUFB4 CYCS BAD COX7A1 FAS TNF NDUFA5 TNFRSF1A NDUFA8
LRP1 CAPN1 IL1B NDUFB6 UQCR11 GRIN1 COX6B2 COX7A2L ATP5PF PLCB2 COX8C IDE MT-CO2 SDHC NDUFA9 APH1A NDUFA10 MAPT SDHCP5 COX7C CACNA1S NDUFA2 UQCRC1 ATP2A2 BACE2
GRIN2D NDUFB2 CDK5 ITPR2 CASP3 CHP1 ATP5F1A PSEN1 COXFA4 GSK3B ADAM10 NDUFS7 FADD NDUFV2 CASP8 NDUFC1 COX7A2 CACNA1F ATF6 CASP7 HSD17B10 NDUFS8 MME NDUFA1 ITPR1
NDUFB8 UQCRH PPP3CA COX6CP3 CDK5R1 GNAQ ATP2A3 PPP3CB COX6B1 ATP5F1C MT-CYB RYR3 APOE PSEN2 ATP5F1B NDUFS3 NDUFC2 COX7B2 ATP5F1E NDUFS1 COX4I2 CACNA1D CALML3 UQCRHL PPP3CC
ATP2A1 GRIN2C CYC1 COXFA4L2 CHP2 BACE1 NDUFB7 ITPR3 MT-ATP6 NDUFA6 COX6A2 UQCRC2 ATP5F1D SDHD EIF2AK3 COX5B ATP5PB NDUFS4 UQCRFS1 NDUFA7 PPP3R2 CACNA1C NDUFB5 COX8A SDHB
CAPN2 ATP5PO APAF1 GRIN2A NDUFB9 MT-CO1 NCSTN UQCR10 PSENEN APBB1 NDUFA3 ATP5PD NDUFS6 CALM2 NDUFS2 SNCA NDUFS5

Gene list: KEGG_ALZHEIMERS_DISEASE
Alzheimer's disease. Alzheimer's disease (AD) is a chronic disorder that slowly destroys neurons and causes serious cognitive disability. AD is associated with senile plaques and neurofibrillary tangles (NFTs). Amyloid-beta (Abeta), a major component of senile plaques, has various pathological effects on cell and organelle function. The extracellular Abeta oligomers may activate caspases through activation of cell surface death receptors. Alternatively, intracellular Abeta may contribute to pathology by facilitating tau hyper-phosphorylation, disrupting mitochondria function, and triggering calcium dysfunction. To date genetic studies have revealed four genes that may be linked to autosomal dominant or familial early onset AD (FAD). These four genes include: amyloid precursor protein (APP), presenilin 1 (PS1), presenilin 2 (PS2) and apolipoprotein E (ApoE). All mutations associated with APP and PS proteins can lead to an increase in the production of Abeta peptides, specifically the more amyloidogenic form, Abeta42. FAD-linked PS1 mutation downregulates the unfolded protein response and leads to vulnerability to ER stress.
Exact source: hsa05010
